Organism: Homo sapiens
Source: Enrichr library lncHUB lncRNA Co-Expression
Set type: genes whose expression correlates most with the named gene across public RNA-seq samples
Resource: https://amp.pharm.mssm.edu/lnchub/

Genes (100):
- AGO3 (argonaute RISC catalytic component 3)
- AGO4 (argonaute RISC component 4)
- ANKRD36 (ankyrin repeat domain 36)
- ANKRD36B (ankyrin repeat domain 36B)
- ARID1B (AT-rich interaction domain 1B)
- ARL17A (ARF like GTPase 17A)
- ARL17B (ARF like GTPase 17B)
- ARRDC5 (arrestin domain containing 5)
- ATG16L2 (autophagy related 16 like 2)
- ATP8B4 (ATPase phospholipid transporting 8B4 (putative))
- BPTF (bromodomain PHD finger transcription factor)
- BTBD18 (BTB domain containing 18)
- C11orf21 (chromosome 11 open reading frame 21)
- CARD8 (caspase recruitment domain family member 8)
- CARF (calcium responsive transcription factor)
- CCDC200 (coiled-coil domain containing 200)
- CCDC62 (coiled-coil domain containing 62)
- CNTRL (centriolin)
- DDX17 (DEAD-box helicase 17)
- DNAH1 (dynein axonemal heavy chain 1)
- DNHD1 (dynein heavy chain domain 1)
- EBLN2 (endogenous Bornavirus like nucleoprotein 2)
- FAM186B (family with sequence similarity 186 member B)
- FAM229A (family with sequence similarity 229 member A)
- FLT3 (fms related receptor tyrosine kinase 3)
- FNBP4 (formin binding protein 4)
- GAB3 (GRB2 associated binding protein 3)
- GAPT (GRB2 binding adaptor protein, transmembrane)
- GOLGA8K (golgin A8 family member K)
- GOLGA8N (golgin A8 family member N)
- GOLGA8O (golgin A8 family member O)
- GOLGA8Q (golgin A8 family member Q)
- GOLGA8R (golgin A8 family member R)
- HMBOX1 (homeobox containing 1)
- HNRNPH1 (heterogeneous nuclear ribonucleoprotein H1)
- HSH2D (hematopoietic SH2 domain containing)
- ITGA4 (integrin subunit alpha 4)
- KANSL1 (KAT8 regulatory NSL complex subunit 1)
- KMT2A (lysine methyltransferase 2A)
- KMT2D (lysine methyltransferase 2D)
- LENG8 (leukocyte receptor cluster member 8)
- LINGO3 (leucine rich repeat and Ig domain containing 3)
- LRRC37A (leucine rich repeat containing 37A)
- LRRC37A2 (leucine rich repeat containing 37 member A2)
- LRRC37B (leucine rich repeat containing 37B)
- LUC7L3 (LUC7 like 3 pre-mRNA splicing factor)
- MDM4 (MDM4 regulator of p53)
- MPHOSPH9 (M-phase phosphoprotein 9)
- MSH5 (mutS homolog 5)
- NFE2 (nuclear factor, erythroid 2)
- NKTR (natural killer cell triggering receptor)
- NPIPB2 (nuclear pore complex interacting protein family member B2)
- NPIPB3 (nuclear pore complex interacting protein family member B3)
- NPIPB4 (nuclear pore complex interacting protein family member B4)
- NPIPB5 (nuclear pore complex interacting protein family member B5)
- NPIPB6 (nuclear pore complex interacting protein family member B6)
- NPIPB8 (nuclear pore complex interacting protein family member B8)
- NPIPB9 (nuclear pore complex interacting protein family member B9)
- NUTM2G (NUT family member 2G)
- OGT (O-linked N-acetylglucosamine (GlcNAc) transferase)
- PAN3 (poly(A) specific ribonuclease subunit PAN3)
- PAXBP1 (PAX3 and PAX7 binding protein 1)
- PIKFYVE (phosphoinositide kinase, FYVE-type zinc finger containing)
- PNISR (PNN interacting serine and arginine rich protein)
- POLG2 (DNA polymerase gamma 2, accessory subunit)
- PROX2 (prospero homeobox 2)
- RBM33 (RNA binding motif protein 33)
- RBM5 (RNA binding motif protein 5)
- RFX7 (regulatory factor X7)
- RGL4 (ral guanine nucleotide dissociation stimulator like 4)
- RPAP2 (RNA polymerase II associated protein 2)
- RSKR (ribosomal protein S6 kinase related)
- S100PBP (S100P binding protein)
- SEC31B (SEC31 homolog B, COPII component)
- SPDYE1 (speedy/RINGO cell cycle regulator family member E1)
- SPDYE16 (speedy/RINGO cell cycle regulator family member E16)
- SPDYE2 (speedy/RINGO cell cycle regulator family member E2)
- SPDYE21 (speedy/RINGO cell cycle regulator family member E21)
- SPDYE2B (speedy/RINGO cell cycle regulator family member E2B)
- SPDYE5 (speedy/RINGO cell cycle regulator family member E5)
- SPDYE6 (speedy/RINGO cell cycle regulator family member E6)
- SPDYE8 (speedy/RINGO cell cycle regulator family member E8)
- SPDYE9 (speedy/RINGO cell cycle regulator family member E9)
- SPN (sialophorin)
- SUGP2 (SURP and G-patch domain containing 2)
- TEX52 (testis expressed 52)
- TNRC6B (trinucleotide repeat containing adaptor 6B)
- TSPAN32 (tetraspanin 32)
- TSSK3 (testis specific serine kinase 3)
- TSSK4 (testis specific serine kinase 4)
- TUT4 (terminal uridylyl transferase 4)
- WDFY2 (WD repeat and FYVE domain containing 2)
- ZMYM6 (zinc finger MYM-type containing 6)
- ZNF141 (zinc finger protein 141)
- ZNF169 (zinc finger protein 169)
- ZNF333 (zinc finger protein 333)
- ZNF445 (zinc finger protein 445)
- ZNF660 (zinc finger protein 660)
- ZNF70 (zinc finger protein 70)
- ZNF852 (zinc finger protein 852)

Set: GABPB1-AS1
